DACARBAZINE
Homo sapiens, Probes & Drugs

Targets (7):
- ALDH1A1 (aldehyde dehydrogenase 1 family member A1): biochemical pActivity 4.78
- KDM4E (lysine demethylase 4E): biochemical pActivity 4.45
- LMNA (lamin A/C): biochemical pActivity 4.95
- MMP9 (matrix metallopeptidase 9): cellular pActivity 6.25
- PGD (phosphogluconate dehydrogenase): inhibitor
- POLA2 (DNA polymerase alpha 2, accessory subunit): other
- TSHR (thyroid stimulating hormone receptor): biochemical pActivity 4.4
